Organism: Homo sapiens
Source: miEAA, miRTarBase mature

microRNAs (9):
- hsa-miR-1-3p
- hsa-miR-421
- hsa-miR-3157-5p
- hsa-miR-17-5p
- hsa-miR-218-5p
- hsa-miR-98-5p
- hsa-miR-23b-3p
- hsa-miR-484
- hsa-miR-93-5p

microRNA set: CAP1
